Organism: Caenorhabditis elegans
Source: WormEnrichr library GO Biological Process 2018
Set type: genes annotated to a Gene Ontology biological process

Genes (9):
arl-13 daf-10 daf-25 dct-14 K07C11.10 mks-5 odr-4 tub-1 unc-101

Gene set: receptor localization to non-motile cilium (GO:0097500)
